Organism: Caenorhabditis elegans
Source: Gene Ontology annotations
Aspect: cellular component
Evidence codes: IEA electronic annotation

Genes annotated directly (2):
- clic-1 (Clathrin light chain): part of, IEA
- chc-1 (putative clathrin heavy chain 1): part of, IEA

Further genes annotated to more specific terms (7):
- apb-1 (AP complex subunit beta)
- apg-1 (AP-1 complex subunit gamma)
- apm-1 (MHD domain-containing protein)
- aps-1 (AP complex subunit sigma)
- unc-101 (AP-1 complex subunit mu-1-I;MHD domain-containing protein)
- unc-17 (Vesicular acetylcholine transporter unc-17)
- Y45G5AM.9 (Aftiphilin clathrin-binding box domain-containing protein;Clathrin_bdg domain-containing protein;Transcription factor)

GO term: clathrin coat of trans-Golgi network vesicle
A clathrin coat found on a vesicle of the trans-Golgi network.
Identifier: GO:0030130
Synonyms: clathrin coat of TGN vesicle
Parent terms: is a clathrin vesicle coat; part of Golgi apparatus; part of trans-Golgi network transport vesicle membrane
Child terms with annotated genes: AP-1 adaptor complex (7)
